RFX6 (Homo sapiens): relations recorded in curated interaction databases

RFX6 interacts with AGXT (IntAct/BioGRID) [PMID 32296183]; ARNT2 (IntAct/BioGRID) [PMID 24722188]; CATSPER1 (IntAct/BioGRID) [PMID 25416956, 32296183]; CCNK (IntAct/BioGRID) [PMID 16189514]; CDC42 (BioGRID) [PMID 31871319]; CSTF2 (IntAct/BioGRID) [PMID 32296183]; CYFIP1 (IntAct/BioGRID) [PMID 21988832]; DGCR6 (BioGRID) [PMID 24722188]; DMRT3 (IntAct/BioGRID) [PMID 32296183]; DTX2 (IntAct/BioGRID/HPRD) [PMID 16189514, 25416956]; DUSP21 (IntAct/BioGRID) [PMID 32296183]; ESR2 (IntAct/BioGRID) [PMID 24722188]; FHL3 (IntAct/BioGRID/HPRD) [PMID 16189514]; FRS3 (IntAct/BioGRID) [PMID 25416956, 32296183]; HGS (IntAct/BioGRID) [PMID 26871637]; KCTD9 (IntAct/BioGRID) [PMID 32296183]; KIF1A (IntAct/BioGRID) [PMID 24722188]; LGALS4 (IntAct/BioGRID) [PMID 32296183]; LMO3 (IntAct/BioGRID/HPRD) [PMID 16189514]; MEMO1 (IntAct/BioGRID) [PMID 32296183]; NEDD9 (IntAct/BioGRID) [PMID 25416956, 32296183]; OCIAD1 (BioGRID) [PMID 33961781]; PATZ1 (IntAct/BioGRID) [PMID 32296183]; PITX1 (IntAct/BioGRID) [PMID 24722188]; PLEKHN1 (IntAct/BioGRID) [PMID 25416956].
RFX6 interacts with PRKAA1 (IntAct/BioGRID) [PMID 25416956]; PRKAA2 (IntAct/BioGRID) [PMID 25416956]; RFX2 (IntAct/BioGRID/HPRD) [PMID 16189514, 32296183]; RFX3 (IntAct/BioGRID/HPRD) [PMID 16189514]; RIPK3 (IntAct/BioGRID) [PMID 21988832]; SAXO4 (IntAct/BioGRID) [PMID 32296183]; SNRPB (IntAct/BioGRID) [PMID 21516116, 25416956, 32296183]; SNRPC (IntAct/BioGRID) [PMID 25416956]; SS18L1 (IntAct/BioGRID/HPRD) [PMID 16189514, 32296183]; STK16 (IntAct/BioGRID) [PMID 25416956]; TEKT3 (IntAct/BioGRID) [PMID 32296183]; TEKT4 (IntAct/BioGRID) [PMID 32296183]; TENT5B (IntAct/BioGRID) [PMID 32296183]; TLE5 (IntAct/BioGRID) [PMID 25416956]; USP2 (IntAct/BioGRID) [PMID 32296183]; VPS37C (IntAct/BioGRID) [PMID 25416956]; WARS2 (HPRD) [PMID 16189514]; ZMYND19 (IntAct/BioGRID) [PMID 32296183]; ZNF688 (BioGRID) [PMID 26871637]; ZNF785 (BioGRID) [PMID 26871637].